# PMC9044796-13048 2022 986 MOESM1 ESM.xlsx-down GSE73935 1-logFC

Organism: Homo sapiens
Source: Enrichr library Rummagene signatures
Set type: gene sets mined from supplementary tables of open-access papers
Resource: https://rummagene.com/

Labelled down (201):
ACADSB, ACSL4, ACTR6, AGL, AMN1, ANGEL1, ANKRD13A, ANKRD28, AP1M2, APOLD1, ARID5B, ARL3, ARL6IP1, ATP5IF1, ATPAF1, B3GALNT2, BACE1, BCKDHB, BCL2L11, BEND7, BEX1, BEX2, BIVM, BTAF1, CAB39,
CAMSAP1, CASP3, CBX5, CD276, CD53, CDC42EP5, CDK19, CDV3, CEP41, CHD7, CHPT1, CHST7, CMSS1, CNNM3, CTSC, CYP2R1, DCAF12, DUSP16, ECPAS, EID2, EIF1AX, EIF1AY, EIF4G2, ELP3, ELP4,
EML4, EPB41L5, ERBB3, ERMP1, ERRFI1, EXOC6, EXOSC8, FAF1, FAHD2A, FAHD2B, FARP1, FBXL15, FBXO9, FDPS, FKBP3, FLRT2, FLYWCH2, FZD7, GATM, GNB5, GNE, HAGH, HAUS1, HES6, HHEX,
HIRA, HNRNPH2, HOXC10, INTS10, IPO5, JADE3, JAG1, KCNMA1, KYNU, LARGE2, LCLAT1, LEPROTL1, LIMA1, LMO4, LXN, LYN, LYSET, MAGI3, MAP2K1, MAP3K20, MAPK6, MBTD1, MED21, MED8, METTL9,
MMAB, MORF4L1, MPZL1, MSANTD3-TMEFF1, MSANTD4, MTSS1, NCOA3, NEK3, NIPA1, NPEPPS, NR4A1, NRDC, NRK, NSMAF, OAZ2, OXR1, OXSR1, P2RX4, PAIP2B, PARD6A, PCGF2, PDE7A, PDHX, PER3, PFN2,
PGRMC1, PGRMC2, PHC2, PHKB, PHLPP1, PIGB, PIGY, PIK3C2A, PLS3, POMT1, PPP3CC, PRKACB, PROS1, PROSER1, PRP4K, PRPS1, PSME4, PTPN13, PTPN21, PTPRD, PTPRZ1, RAB11FIP1, RAP2A, RBFOX2, RPRD1A,
RSAD1, RTN3, S100PBP, SETD7, SGMS2, SGPP1, SH3BGR, SHROOM3, SINHCAF, SLC27A2, SLC35F2, SLC39A10, SLC6A15, SLIT2, SMCHD1, SNAPIN, SOCS6, SOS1, SPAG16, SPIRE1, SPTBN1, SQOR, SRSF8, STAM, STK26,
TBCK, TESC, TMEFF1, TMEM47, TMTC1, TP53BP2, TRAPPC6B, TRMT11, TSEN15, TTC28, TUBGCP3, TWF1, TWSG1, UBA2, UCHL3, USP18, USP41P, VGLL4, VPS35L, VPS54, WASF1, WWOX, YEATS4, YJU2, ZDHHC17,
ZEB1

Study: PMC9044796, GSE73935
